Organism: Mus musculus
Source: Alliance of Genome Resources curated wild-type expression
Aspect: anatomical structure

Genes expressed here (22):
- Rorb (RAR-related orphan receptor beta): (TS28, RNA in situ) PMID:14966198
- Prkar1a (protein kinase, cAMP dependent regulatory, type I, alpha): (TS28, RNA in situ) PMID:2619996
- Htr1f (5-hydroxytryptamine (serotonin) receptor 1F): (TS27, RNA in situ) PMID:16824687; (TS24, RNA in situ) PMID:16824687
- Htr1b (5-hydroxytryptamine (serotonin) receptor 1B): (TS24, RNA in situ) PMID:16824687; (TS27, RNA in situ) PMID:16824687
- Stx12 (syntaxin 12): (TS26, immunohistochemistry) PMID:12172780; (TS28, immunohistochemistry) PMID:12172780
- Prkar1b (protein kinase, cAMP dependent regulatory, type I beta): (TS28, RNA in situ) PMID:2619996
- Prkcd (protein kinase C, delta): (TS28, RNA in situ) PMID:1477958
- Rora (RAR-related orphan receptor alpha): (TS28, immunohistochemistry) PMID:14966198; (TS28, RNA in situ) PMID:14966198
- Prkacb (protein kinase, cAMP dependent, catalytic, beta): (TS28, RNA in situ) PMID:2619996
- Dmrtb1 (DMRT-like family B with proline-rich C-terminal, 1): (TS26, RNA in situ) PMID:41630050
- Htr1d (5-hydroxytryptamine (serotonin) receptor 1D): (TS27, RNA in situ) PMID:16824687; (TS24, RNA in situ) PMID:16824687
- Srgap2 (SLIT-ROBO Rho GTPase activating protein 2): (TS28, RNA in situ) PMID:19137586
- Calb1 (calbindin 1): (TS28, immunohistochemistry) PMID:26183901
- Prkar2a (protein kinase, cAMP dependent regulatory, type II alpha): (TS28, RNA in situ) PMID:2619996
- Srgap1 (SLIT-ROBO Rho GTPase activating protein 1): (TS28, RNA in situ) PMID:19137586
- Mir708 (microRNA 708): (TS27, RNA in situ) PMID:30578296
- Prkar2b (protein kinase, cAMP dependent regulatory, type II beta): (TS28, RNA in situ) PMID:2619996
- Lhx2 (LIM homeobox protein 2): (TS27, RNA in situ) PMID:11306624
- Htr1a (5-hydroxytryptamine (serotonin) receptor 1A): (TS24, RNA in situ) PMID:16824687; (TS27, RNA in situ) PMID:16824687
- Prkaca (protein kinase, cAMP dependent, catalytic, alpha): (TS28, RNA in situ) PMID:2619996
- Epha4 (Eph receptor A4): (TS27, immunohistochemistry) PMID:24036135; (TS27, knock-in reporter) PMID:24036135
- Kirrel3 (kirre like nephrin family adhesion molecule 3): (TS25, RNA in situ) PMID:15908127

Structure: ventral lateral thalamic nucleus
Identifier: EMAPA:36654
Parent terms: part of lateral thalamic group
